Organism: Homo sapiens
Source: Harmonizome dataset JASPAR Predicted Transcription Factor Targets
Set type: transcription factor
Association: target gene-transcription factor associations predicted using known transcription factor binding site motifs
Measurement: association by computational motif search

Genes (1065):
ABCA3 ABCA4 ABCB5 ABCC6 ABCG4 ABHD12B ABHD14B ABTB3 ACKR2 ACRBP ACSF3 ACSM6 ACTL10 ACTR3 ADAM22 ADAMTS18 ADAMTS2 ADAT2 ADCY4 ADGRG4 ADGRV1 ADH1A ADH1B ADH7 ADPRM
ADRA1A ADSS2 AFG2A AGAP1 AGO3 AGPAT3 AHCYL2 AKAP19 AKR1B1 ALAS2 ALKBH2 ALOX5 AMFR AMPD2 AMT ANAPC1 ANGPTL3 ANKEF1 ANKRD1 ANKRD10 ANKRD39 ANKRD45 ANKS6 ANO4 ANPEP
ANTXR1 ANXA6 AP1G2 APOA1 APOE APP AQP1 ARF5 ARG1 ARHGAP22 ARHGAP33 ARHGEF3 ARMCX5 ARMCX5-GPRASP2 ARMCX6 ARSF ARSI ASB12 ASRGL1 ATP10B ATP1A2 ATP1B2 ATP5MC1 ATP6V0C ATP6V1A
ATP6V1C1 ATP6V1G2-DDX39B ATRN ATXN1L AVIL AZI2 B4GALT3 BAAT BABAM2 BCAR3 BCHE BCL2A1 BCL2L13 BEND4 BEST1 BIK BLCAP BLM BMF BOD1 BPIFA3 BRAT1 BRD2 BROX BRSK1
BRWD1 BTBD1 BTBD8 BTN3A2 C14orf39 C17orf58 C19orf38 C2CD5 C4orf46 C5orf52 C5orf58 C9orf72 CA13 CABS1 CACNG7 CALML4 CAMK4 CAPN3 CAPNS2 CARD8 CAT CBLC CBY2 CCAR1 CCDC144A
CCDC144NL CCDC158 CCDC3 CCDC33 CCDC47 CCDC51 CCDC59 CCDC66 CCDC88B CCHCR1 CCN2 CCN3 CCNQP1 CCNYL1 CCSER1 CCT6A CD163 CD1E CD276 CD33 CD38 CD8B CDADC1 CDC25B CDC42
CDH22 CDH26 CDIP1 CDK20 CDK7 CDK9 CDKN1A CDO1 CDRT4 CDYL CEBPB CELF1 CENPM CEP44 CES1 CES5A CFAP141 CFAP53 CFAP65 CFAP69 CFAP90 CFTR CGREF1 CHD8 CHRNE
CHST2 CHST9 CIDEC CILK1 CITED1 CKB CLCA4 CLCN5 CLCNKA CLCNKB CLDN2 CLDND1 CLLU1 CLSPN CMIP CMTR2 CNNM2 CNOT11 COL8A2 COLEC10 COLQ COMMD5 COPS7B CPA3 CPD
CPS1 CPT1B CREG1 CRIPT CROT CSE1L CSN3 CST7 CTDSP1 CTH CTNND1 CUL2 CUL4A CUL9 CX3CR1 CXCL11 CXCR4 CYP17A1 CYP21A2 CYP2A13 CYP2A6 CYP2A7 CYP2B6 CYP4A11 CYP4A22
CYP4X1 CYSTM1 DAD1 DBNDD1 DBP DBT DCAF11 DCAF4 DCAF4L2 DCDC2 DCN DDB1 DDX10 DDX39B DDX42 DDX49 DECR2 DEFA5 DEFB121 DEFB129 DENND2C DERL3 DGCR6 DGCR6L DHX36
DIO1 DIS3L DISC1 DLGAP1 DLGAP5 DMBX1 DMPK DNAJC13 DNASE2 DNMBP DOK7 DOLPP1 DPF2 DPP10 DPT DRAM1 DRC3 DRC7 DRC8 DSTN DYNLRB1 DYRK1A E2F5 EAPP EBAG9
ECHDC1 ECRG4 EDC4 EDNRA EFEMP1 EFR3A EHMT2 EID1 EIF3M ELAPOR1 ELMO1 ELOVL5 ENPP5 EOLA1 EPHB2 EPN1 EPN2 ERAP1 ERBB4 ERG ERICH6B ERMAP ETFB ETNK1 ETV7
EVI2B EVX1 F9 FAM110C FAM111A FAM114A2 FAM13A FAM174A FAM181A FAM184A FAM193A FAM199X FAM228A FAM3B FAM3C FBXL17 FBXO39 FBXO7 FCGR1BP FCHO2 FCN3 FCRL4 FER1L6 FERMT3 FGD5
FGF21 FILIP1L FIZ1 FLAD1 FLOT1 FOXB1 FRAT2 FREM1 FRMD4B FRRS1 FTHL17 FUT1 FUT8 FZR1 GAB2 GABRA3 GALNT8 GAN GAREM2 GBP2 GC GCC1 GGA3 GHRHR GIMAP1
GIMAP1-GIMAP5 GIMAP2 GINS1 GINS3 GJB4 GJB6 GKN1 GLE1 GLI4 GML GNAI3 GNL1 GNL3L GOPC GOSR2 GPATCH1 GPATCH3 GPHRB GRAMD1B GREB1 GRHPR GRM1 GSDMD GSG1L GSPT1
GSTO2 GTPBP6 GUCY2C GUCY2F GUF1 GZMA GZMH H2AB1 H2AB3 H3-3A H6PD HAUS4 HCG26 HCP5 HCRT HDAC5 HDGFL3 HDHD2 HEATR4 HECTD4 HEMGN HEMK2 HEXB HFE HHIP
HIGD1A HINT1 HLA-E HNRNPA1L2 HNRNPL HNRNPU HOXA3 HOXB1 HOXB4 HSD17B6 HSPA1A HYKK IBSP IDE IER3IP1 IFI27L2 IFIT2 IFNA13 IFNA2 IFNK IFNW1 IFT22 IFT27 IFT38 IFT88
IFTAP IKBKG IKZF4 IL13 IL18BP IL1B IL1RAPL1 IL26 IL27 IL2RB IMPG1 INO80C INTS10 IP6K1 IPO4 IPO7 IQUB IRAG1 IREB2 IRF2BPL ITGA11 ITGAL ITPRID2 JAM2 JSRP1
JUNB KAAG1 KANSL1L KAT2B KCNAB1 KCNF1 KCNIP1 KCNIP4 KCNK16 KCTD1 KCTD3 KCTD8 KDF1 KDM4D KDM6A KERA KHSRP KIAA1958 KIF21A KIF23 KIF27 KLF7 KLHDC1 KLHL2 KLHL33
KLRC1 KLRF1 KMT5A KRI1 KRT2 KRT39 KRT79 KRTAP10-6 KRTAP12-1 KRTAP20-3 KRTAP24-1 KRTAP3-1 KRTAP4-2 KRTAP4-4 KRTAP5-2 KXD1 LACC1 LANCL1 LAPTM5 LARGE2 LBP LCMT1 LHFPL4 LHX8 LILRB4
LIM2 LIMK2 LINC00685 LINC01587 LINC02877 LINC02897 LINC02915 LINC03042 LINGO2 LINGO4 LIPC LIPE LIPF LIPM LMO2 LMOD3 LNPK LOC100132146 LOC401242 LONP2 LPAR3 LRMDA LRPPRC LRRC73 LRRFIP1
LRRTM2 LRTM2 LSM1 LSM2 LSR LTBR LTF LY86 LYLDT1 LYPD6B LYSET LYZL2 LYZL6 MACF1 MAEL MAGEA2B MAGEB6 MAP7 MAPDA MAPK7 MATCAP2 MCF2 MCM5 MCRS1 MDH1
MDN1 MED12 MEGF9 MEIOC MET METAP1D MGAT4B MGAT4C MIA2 MIER1 MIER3 MIF MILR1 MIOX MIR3648-1 MIR3687-1 MLXIPL MMP3 MNS1 MOBP MOCS3 MPP1 MREG MRO MRPL27
MRPL33 MRPS14 MRPS23 MRPS28 MSANTD3 MTDH MUL1 MYO18A MYO7B NAIF1 NAP1L2 NAPG NAT1 NBPF14 NCK2 NCKAP5 NCOA2 NCR1 NDRG3 NDUFS3 NEK1 NEK11 NEK4 NEMP1 NEU1
NEUROD2 NGEF NHP2 NIPAL4 NKIRAS1 NLRP4 NMU NOL4L NOX5 NPAS2 NPEPL1 NPTN NPTXR NR1H3 NR2C2 NR2C2AP NREP NRG4 NRIP1 NRIP2 NSD2 NSFL1C NSMCE3 NTF4 NUDT11
NUDT7 NUTM2F NUTM2G NXF2 NXT1 OAS2 OAZ3 OLFML2B OPN3 OR4A5 OR52D1 OR7D2 ORAI1 ORC1 OSBPL10 OSBPL1A OSGIN2 OTUB2 OTUD3 OXR1 P2RY14 PAEP PAFAH1B2 PAGE4 PAICS
PALS2 PARK7 PARP12 PARP16 PASK PATL2 PAX5 PCDH20 PCDHAC2 PCID2 PCK1 PCM1 PCNX4 PCTP PDE1B PDE2A PDE4D PDHB PDP1 PDPN PDSS1 PDXK PELI3 PEMT PEX11B
PFKM PGR PHF23 PHLDB2 PI15 PI4K2A PIGT PIK3R3 PIP4K2A PJVK PKD1L1 PLA2G2A PLA2G4A PLAGL1 PLAT PLCL1 PLD3 PLEKHG2 PLEKHG6 PLOD3 PLP1 PLPP6 PLPPR1 PLS1 PLSCR2
PLSCR5 PMPCA POFUT1 POLM POLR2I POLR2K POU5F1B PPIG PPP1R16A PPP1R3C PPP1R7 PPP2R2C PPP2R3C PRAMEF12 PRAMEF2 PRDM10 PRDM4 PRDM7 PRELID3B PRKAR1A PROCA1 PROSER2 PRR5L PRRC2A PRSS22
PRSS23 PRSS58 PSEN1 PSMA2 PSMD9 PTGFR PTPN6 PTS PUM3 PVALB RAB32 RAB37 RABEP1 RABEP2 RABIF RAD21 RANBP17 RAP1GAP RARB RASAL3 RBIS RBM33 RCAN1 RD3 RDM1
RECK REG4 REPS2 RERGL REXO1L1P REXO1L2P RFLNB RGR RGS21 RHBDF1 RHBDL1 RHBDL3 RHOBTB3 RIBC2 RIMKLA RIMS1 RIOX1 RIPOR1 RIPOR2 RIPPLY2 RNF166 RNF180 RNF181 RNF25 RNF39
RNGTT RNMT RP1L1 RPF2 RPGR RPL26 RPL7 RPS6 RRN3 RSKR RSPH1 RTN1 RUVBL1 RXRA S100A6 S100B SAA4 SAMD5 SASH1 SAT2 SCAND3 SCAP SCAPER SCEL SCGB1D2
SCGB1D4 SCN3B SCO2 SCOC SCT SDCBP2 SDHAF1 SDHD SEC14L1 SEC23IP SEMA3E SENP8 SERPINA4 SERPINB3 SERPINB4 SERPINB6 SETD4 SFRP4 SGK3 SGMS2 SH2D2A SH2D3C SH3BGRL SHB SHBG
SHMT2 SLA SLAMF6 SLC10A2 SLC19A3 SLC20A2 SLC25A20 SLC25A25 SLC25A26 SLC25A27 SLC25A36 SLC26A1 SLC29A1 SLC35A1 SLC35A4 SLC37A1 SLC46A1 SLC4A7 SLC50A1 SLC51B SLC6A9 SLC8A3 SLITRK1 SMCHD1 SMIM7
SMR3B SMS SNAPC4 SNRNP27 SNTN SNX14 SNX20 SNX22 SORBS1 SORBS2 SP140 SP5 SPAG11B SPATA12 SPATA16 SPATA8 SPIN3 SPNS1 SPOCK1 SPP2 SPRR2E SPTA1 SPTLC1 SQSTM1 SRPRB
SRPX2 SS18L1 SSBP3 SSTR1 SSX2IP STAC2 STAM STARD13 STK11 STN1 STOML2 STX7 SUGP1 SUSD6 SYNJ1 TACC2 TANK TASL TBC1D10A TBC1D2 TBC1D5 TBCC TBCE TBPL1 TCAF2
TCF19 TCN1 TCTA TEC TENT5D TEX13B TEX2 TEX29 TFF2 TGFBR3 THEM6 THOC5 THSD1 TIMM8B TIMP3 TK1 TLK1 TLL2 TLR4 TLX3 TMCC1 TMCC2 TMEM102 TMEM107 TMEM151A
TMEM176B TMEM179 TMEM229B TMEM237 TMEM244 TMEM42 TMEM9 TNC TNF TNFAIP6 TNFRSF10C TNFSF13B TNS1 TNXB TOM1 TOM1L2 TOMM7 TOP1 TOR1B TPST2 TRAF3IP2 TRAPPC3L TREM2 TREML2 TRIM2
TRIM26 TRIM37 TRIM40 TRIM43 TRIM43B TRIM63 TRIM73 TRIM74 TRIML2 TRMT5 TRPM1 TRPM3 TRRAP TSPYL6 TSR3 TSSK2 TSTD1 TTLL3 TTR TUBG2 TXNDC15 TXNDC8 TXNRD3 TYROBP TYRP1
U2SURP UBA1 UBALD2 UBE2Q2 UBE2T UBR7 UIMC1 UNC13B UNC45A UQCC2 UQCRB USP3 USP42 UTP18 VARS1 VCX2 VCX3A VCX3B VEGFD VENTX VGLL2 VSNL1 WARS1 WASHC2A WBP1L
WDPCP WDR72 WFDC6 WFDC9 WIZ XPC XRN2 YIF1A YLPM1 YTHDF2 ZAN ZBTB2 ZC2HC1C ZC3H14 ZCCHC10 ZCCHC17 ZCCHC3 ZDHHC1 ZEB2 ZFAND2A ZFP57 ZFX ZMAT4 ZMPSTE24 ZMYM3
ZNF174 ZNF275 ZNF280D ZNF3 ZNF311 ZNF317 ZNF32 ZNF354A ZNF365 ZNF391 ZNF408 ZNF44 ZNF468 ZNF479 ZNF578 ZNF580 ZNF581 ZNF585B ZNF593 ZNF600 ZNF607 ZNF611 ZNF614 ZNF668 ZNF679
ZNF688 ZNF705A ZNF705D ZNF765 ZNF800 ZNF808 ZNF845 ZNG1A ZNG1B ZNG1C ZNG1E ZNG1F ZNHIT6 ZSCAN26 ZYX

Gene set: NR2F1
nuclear receptor subfamily 2, group F, member 1. The protein encoded by this gene is a nuclear hormone receptor and transcriptional regulator. The encoded protein acts as a homodimer and binds to 5'-AGGTCA-3' repeats. Defects in this gene are a cause of Bosch-Boonstra optic atrophy syndrome (BBOAS). [provided by RefSeq, Apr 2014] (NCBI Entrez Gene Database, 7025)
Link: http://www.ncbi.nlm.nih.gov/gene/7025
